Transcription factor: HMX3 (H6 family homeobox 3)
Species: Homo sapiens
Database: ChEA3 tissue library, liver
Content: genes co-expressed with the factor in samples of this tissue

Co-expressed genes (300):
OR2Z1, CTC-295J13.3, AC016717.1, FOXN1, RP1-258N20.3, BEGAIN, FOLR1, NYAP2, KCNJ18, PASD1, CCN5, WNT10B, SPINK5, OR51B4, SPINK13, SPMAP2, AC138647.1, HNRNPA1P38, KIF26A, IRS4, RP6-24A23.6, TEX36, EIF1P4, NKD2, EEF1A2,
TBX1, ALPI, GLP2R, HOXC11, MUC12, ART1, AHRR, RNF182, TBC1D28, CLPTM1L, TRIP13, MFSD12, SBK3, FTSJ1, CRTC3, HORMAD1, TMEM178B, OR51M1, CTD-2228K2.2, RP11-451F20.1, HOXC13, RPL7P3, FOXL2, KLHL35, NUP160,
OR51C1, SLC16A6, DRGX, CALHM3, SEL1L2, SMC1A, CTD-2287O16.3, PTDSS2, CD55, CCDC92B, OR51B8P, MYO1E, OR51B2, ZNF860, DLX4, EN2, SPDL1, SH3GL2, CIMAP1D, FOXE1, IGFL1P1, MN1, IQGAP1, SLC7A5, HUWE1,
OR51B3P, OR51B5, RP11-373E16.1, HOXA13, RP11-810P12.1, SET, EGFR, SP9, MCM2, NPM1P9, ALPL, CCT5, ICE1, BACE2, HCN2, RP11-622C24.1, HOXC10, SAMD11, AF277315.19, ANLN, KIAA1549, GIPC3, FAM81A, CCDC166, HPDL,
BCOR, FBXL16, KRT80, MYO10, POLA1, RP11-311H10.7, CEP72, AC092570.1, CSE1L, CEP55, TCAM1P, SCML2P1, LRFN4, PIWIL3, ZIC2, OLR1, EIF2S3, AC234582.1, PPEF1, PKN3, LLNLR-271C9.1, ALPP, RP11-472G23.3, WHRN, GART,
PODXL2, PRC1, LRP8, NCR3LG1, HOXC9, HMG20B, UHRF1, RPS2, PDHA1, LY6K, HMGN2P34, CHML, KCNQ2, JPH3, RPL7A, RP11-471M2.4, TUBB4BP1, NCAPD2, DNAAF5, SLC6A7, ARL14EPL, RP11-720N19.1, RFWD3, RIBC2, CHCHD4P4,
RPL12, FOXL2NB, MCIDAS, KCNJ12, FOXF2, SLCO3A1, RP11-262H14.5, CTC-360J11.4, SNRNP200, RP11-460N20.4, KCNK15, PCARE, RRM1, UNCX, HOXA10-HOXA9, PALS1, CREG2, RP11-424C20.2, CCT8, AC005559.3, FZD10, RP11-429A20.2, HNRNPR, GBX2, PPP1R11P2,
IPO7, PPM1G, RP11-561C5.7, ARTN, QSER1, AC090505.5, TEAD1, MEOX1, LIMA1, CTD-3057O21.1, RP11-216L13.21, NUB1, HOXA11, AC093106.4, GOLGA8UP, SSRP1, HNRNPA1P33, HNRNPU, SMC3, MYBL2, OSBPL10, CTD-2356P16.6, PIK3C2B, TUBB4BP3, NCAPG2,
OLFML2A, CTD-2008P7.5, MED14, RP11-305F5.2, NPM1, TICRR, OR51AB1P, MRPL35P1, ODAD2, POLA2, C5orf34, RPL35, DBF4B, RFC5, EEF2, COL6A4P1, RAN, TIMELESS, NPTX1, RPL6, UNG, NSUN2, RPL23AP78, TPX2, GNAL,
WI2-88277B6.1, RACGAP1, CHRM4, NPHS1, SNRPA1, PLP2, PIERCE2, TRABD2A, SIM2, IRX4, SCARA5, INCENP, CENPA, NIPA1, CIZ1, TKT, NUAK1, RP5-878I13.2, DMRTA2, OR8D1, STAT5B, SLF1, RNF212, LPCAT1, SETSIP,
TONSL, NOLC1, RPLP0, CT45A10, PCNAP4, CELSR2, RP11-602M11.4, GPSM2, LHX4, FSTL4, GPR156, SLC5A5, ZWILCH, ECT2, RBBP7, RP3-435K13.1, KIF20A, RP11-360O19.1, PRR11, SAGE1, HECW1, PLXND1, PBK, PTCD2P2, RP11-736N17.9,
NDC1, EYA4, PABPC1, ITPR1, RAB35, INPPL1, AC243687.1, SMS, NCAPH, FBXO43, RP11-40F6.1, RP11-789L4.1, MASTL, CHAF1A, CDC6, C20orf141, DUSP5P1, HS6ST3, AC104389.31, MMP17, NKX3-2, MED22, TOGARAM2, FANCA, AC090625.1
